Organism: Homo sapiens
Source: Human Phenotype Ontology gene annotations

Genes with this phenotype in their diseases (3):
- FRAS1 (Fraser extracellular matrix complex subunit 1): Fraser syndrome (ORPHA:2052, very frequent); Fraser syndrome 1 (OMIM:219000)
- FREM2 (FRAS1 related extracellular matrix 2): Fraser syndrome (ORPHA:2052, very frequent)
- GRIP1 (glutamate receptor interacting protein 1): Fraser syndrome (ORPHA:2052, very frequent)

Phenotype: Malformed lacrimal duct
Congenital malformation of the lacrimal duct associated with incomplete development of the bony nasolacrimal canal or craniofacial anomalies.
Identifier: HP:0007993
Synonyms: Malformed tear ducts
Parent terms: is a Abnormal lacrimal duct morphology
